# nuclear origin of replication recognition complex

Organism: Canis lupus familiaris
Source: Gene Ontology annotations
Aspect: cellular component
Evidence codes: IBA biological aspect of ancestor; IEA electronic annotation

A multisubunit complex that is located at the replication origins of a chromosome in the nucleus.

Genes annotated directly (3):
- ORC1 (origin recognition complex subunit 1): part of, IBA; IEA
- ORC3 (origin recognition complex subunit 3): part of, IEA; IBA
- ORC6 (origin recognition complex subunit 6): part of, IEA; IBA

Genes annotated directly: part of, IEA (5):
LRWD1 ORC4 ORC2 ORC5 MCM2

Identifier: GO:0005664
Synonyms: eukaryotic ORC; nuclear ORC
Parent terms: is a origin recognition complex; is a nuclear protein-containing complex; part of nuclear chromosome
